GO term: keratan sulfate proteoglycan metabolic process
Species: Rattus norvegicus
Database: Gene Ontology annotations
Description: The chemical reactions and pathways involving keratan sulfate proteoglycans, which consist of a core protein linked to a keratan sulfate glycosaminoglycan. The keratan sulfate chain is composed of the repeating disaccharide unit beta-(1,4)-N-acetyl-D-glucosamine-beta-(1,3)-galactose, both of which can be sulfated.
Identifier: GO:0042339
Synonyms: keratan sulfate metabolism; keratan sulphate metabolic process; keratan sulphate metabolism
Parent terms: is a proteoglycan metabolic process
Child terms with annotated genes: keratan sulfate proteoglycan biosynthetic process (4); keratan sulfate proteoglycan catabolic process (2)
Aspect: biological process
Evidence codes: IBA biological aspect of ancestor

Genes annotated directly (1):
- Chst1 (carbohydrate sulfotransferase 1): involved in, IBA

Further genes annotated to more specific terms (5):
- Glb1 (galactosidase, beta 1)
- B4galt4 (beta-1,4-galactosyltransferase 4)
- Gns (glucosamine (N-acetyl)-6-sulfatase)
- B3gnt7 (UDP-GlcNAc:betaGal beta-1,3-N-acetylglucosaminyltransferase 7)
- Chst6 (carbohydrate sulfotransferase 6)
